Organism: Homo sapiens
Source: miRecords validated targets

Validated targets (5):
- BCL2 (BCL2 apoptosis regulator): PMID 18449891
- BMI1 (BMI1 proto-oncogene, polycomb ring finger): PMID 21725369
- CCNE1 (cyclin E1): PMID 19135980
- MAP2K4 (mitogen-activated protein kinase kinase 4): PMID 19861690
- RECK (reversion inducing cysteine rich protein with kazal motifs): PMID 20154725

microRNA: hsa-miR-15b
